germ layer
Homo sapiens, Harmonizome dataset TISSUES Curated Tissue Protein Expression Evidence Scores

A layer of cells produced during the process of gastrulation during the early development of the animal embryo, which is distinct from other such layers of cells, as an early step of cell differentiation. The three types of germ layers are the endoderm, ectoderm, and mesoderm. (BRENDA Tissue and Enzyme Source Ontology, BTO_0000556)

Set type: tissue
Association: protein-tissue associations by integrating evidence from manual literature curation
Measurement: association by literature curation

Genes (457):
PPP4R1 DGKE AHSP AKAP12 TNFSF18 AASDH PPBP TRNT1 FYB1 PTPN11 SLC2A5 CDK5RAP1 OSER1 PRPF3 STAC ARF6 ORMDL2 MPC1 OSTC RORA SOX11 FGF5 UFC1 PRKD2 IFT74
TIMM21 PDE4D MRPL22 NCF1C DIO2 DCPS ZNF713 TMEM138 NDUFB8 CNPY3 S1PR1 PRSS23 GOLGA7 MRPS7 CETN2 PFDN2 ADAM15 VNN1 KLF12 CKLF TMEM69 NUCB1 COPZ1 TNFRSF25 CHMP5
CTDSPL2 SAE1 SPRY4 TMEM230 CD300LF BAZ1A PGD FOXP1 CHST1 C2orf15 KLHDC3 KCNIP2 PTAFR GP1BB NDUFC1 RTCB MTERF4 GFI1B MRPL32 GOSR1 ALAS2 CFLAR CNIH1 GATB NDOR1
ERG28 CLEC7A SPCS1 LYPLA1 FLOT1 CCND3 AFF4 ADGRE1 PTPN6 NSFL1C CCDC59 TBCK FLT1 UQCR10 AUP1 LTAP1 ANGPT2 BTD TNFSF15 TNFAIP8 CXXC5 ABCB7 PPP2R5C ZNF512 GCDH
RCL1 ZC3H15 UXT MRPL48 MRPL51 PLTP ITGBL1 DNAJC8 MRPS23 TESPA1 PPA2 TDP2 MRPL42 SCFD1 ATOH8 GSKIP SLC7A7 TLE5 SELE PLAT ANAPC11 PPP1R15A SLC4A7 CD84 SMIM24
ING3 POLR1C PAIP2 CLDND1 SSU72 KRT7 PRMT8 FXYD5 MMP9 PHLDA2 EIF3L CTBP2 TRAPPC2L SPAG7 ADD2 RPL36 VAMP1 NDUFA3 TRMO COX16 ZDHHC17 NACA3P IFT25 COQ9 IFT88
CCT5 OSTM1 TMEM258 TBCA STXBP6 CCDC167 FZD5 NHP2 HACL1 UNC50 TFIP11 BZW2 POMP VPS4B GMFG CFAP263 MMADHC NDUFB2 MSRB1 ZRANB1 ZNF326 NDUFC2 LAT2 VPS26A FARSB
USP39 NDUFAF4 JAG1 EIF4E2 ARL1 FADS2 CCN2 PDZD11 NOS3 CUX2 MRPL38 ATP6V1G1 PSMC4 PRPF40A HYPK MSX1 TMEM216 PPIF SUCNR1 MTRES1 DYNLRB1 PRXL2B PMPCB ABCB6 ACE
RFXANK NDRG1 NSMCE1 THYN1 LDHA GINS2 ATRAID MRPL18 VCAM1 UBE2E3 FLVCR2 SCARF1 HIKESHI NUDT5 CYP27A1 MRPL33 HAVCR2 AOAH E2F6 TMEM106A RIPK1 TIMM17B FARS2 JKAMP MRPS17
COL15A1 SCAMP1 METTL2A EIF3K ZNF385A SLC60A2 PLA2G2D AASDHPPT FN1 SEC61G NLRP3 DPH5 IPO9 ABI1 TRAPPC6A CNOT2 COA3 SMC3 ZC3H7A GNG5 APCDD1 RPL26L1 STX5 HIGD1A TRAT1
BUB1B C11orf68 MTM1 VTA1 AHSA1 SERF2 PNRC2 MACROH2A1 MYL9 CCRL2 ANAPC15 SMAD7 TCF15 NET1 NOP58 TNFAIP2 VOPP1 NDST1 HBA1 TMEM9 ITM2A HACD3 CNIH4 AATF MTCH2
MYD88 CGN RANGRF SON MARCHF2 OTUB1 SRRM2 ORMDL1 TBC1D7 SLMAP ELP5 VDAC3 HERPUD1 PNISR GSTK1 GPHRA ARHGAP25 FADD VWF SARNP ZCCHC17 FUT7 DDAH2 PPP1CB SWAP70
PDLIM7 P4HA3 NDUFS5 RRP36 NDUFB1 MS4A7 ELOA ESM1 MRPS28 STYX SUPV3L1 ZNF254 CUX1 BTK MAGOH APOM ATP5MG ZMYM5 SEC22B ZCCHC7 MYLK C1GALT1C1 ZC3HC1 BCL2A1 CYLD
ZNF706 DCAF13 SETD2 CHST2 TRIAP1 DAPP1 BABAM1 AMZ2 CD300A ZDBF2 MORF4 ENTPD1 MRPS18B RARG LAMTOR2 NELFCD SDCCAG8 BRF2 MPDU1 AHCY TMEM14C PRKAA1 ZNF571 ECE1 RNF181
SLC12A6 MKRN2 NDUFA7 SKIL ALG5 TYROBP CES4A KCNMA1 SARAF MTFP1 CIAO2B NDUFB6 NCF2 PPHLN1 CC2D1B LIPA TXNDC17 PSMA7 ELMO2 IL12RB1 SIRPB2 ATP5MF RPL14 SDR42E1 PUDP
PGS1 HUWE1 ENO1 ARL6IP5 RPRD2 ZNF581 PIGY ATP5MJ ARL4A TRMT112 MRPL37 NT5C3A MRPS24 RAB23 RBM8A ENG POP5 FGFR1 NACA KDR EMCN MED4 CARD8 TADA1 POLI
IMPA1 SF3A2 TMEM59 SIGLEC15 LUC7L2 CNKSR1 TRAPPC4 VAMP5 EEF1E1 ZYX EVI2B RTN4 GPHRB UBE2J1 KCNMB2 LRP8 PARP9 GPSM3 MPP1 ASF1A RAN P2RX7 ZNF71 NOP16 INIP
NDUFB9 FUCA1 SELENOK EIF6 NCF1 DDX27 HRH4 TECR BMAL2 RABGAP1 DDOST CHMP4A NIPSNAP3A STOML2 NDUFA2 ATP5PD NDUFB10 JTB NIP7 MRPL27 PIGP CD68 EMC4 FIBP LTN1
FMC1 HBA2 ANXA2 RBM22 SCIMP MED11 CA5A
